# aminoacyl-trna synthetase multienzyme complex

Organism: Homo sapiens
Source: Harmonizome dataset COMPARTMENTS Curated Protein Localization Evidence Scores
Set type: cellular component
Association: protein-cellular component associations by integrating evidence from manual literature curation
Measurement: association by literature curation

A multienzyme complex found in all multicellular eukaryotes composed of eight proteins with aminoacyl-tRNA synthetase activities (abbreviated as: ArgRS, AspRS, GluProRS, GlnRS, IleRS, LeuRS, LysRS, MetRS where RS is the enzyme, preceded by the amino acid it uses as a substrate) as well as three non-synthetase proteins (p43, p38, and p18) with diverse functions. Several of these subunits are known dimers, so the total polypeptide count in the multisynthetase complex is at least fifteen. All of the enzymes in this assembly catalyze the same reaction, the covalent attachment of an amino acid to either the 2'- or 3'-hydroxyl of the 3'-terminal adenosine of tRNA, but using different substrates. (Gene Ontology, GO_0017101)

Genes (3):
- AIMP1 (aminoacyl tRNA synthetase complex interacting multifunctional protein 1)
- RARS1 (arginyl-tRNA synthetase 1)
- KARS1 (lysyl-tRNA synthetase 1)
